Gene set: Cyanosis
Species: Homo sapiens
Database: Enrichr library DisGeNET
Set type: genes associated with a disease
Resource: https://www.disgenet.org

Genes (24):
- BRCA2 (BRCA2 DNA repair associated)
- ENG (endoglin)
- PCK1 (phosphoenolpyruvate carboxykinase 1)
- LMNA (lamin A/C)
- SFTPB (surfactant protein B)
- CYB5A (cytochrome b5 type A)
- ADRA2B (adrenoceptor alpha 2B)
- PPARGC1A (PPARG coactivator 1 alpha)
- GJA1 (gap junction protein alpha 1)
- HBB (hemoglobin subunit beta)
- SLC2A1 (solute carrier family 2 member 1)
- FANCD2 (FA complementation group D2)
- PSEN1 (presenilin 1)
- SCN2A (sodium voltage-gated channel alpha subunit 2)
- SOSTDC1 (sclerostin domain containing 1)
- HBG2 (hemoglobin subunit gamma 2)
- ZMPSTE24 (zinc metallopeptidase STE24)
- TGFB2 (transforming growth factor beta 2)
- ACVRL1 (activin A receptor like type 1)
- SLC25A3 (solute carrier family 25 member 3)
- CYB5R3 (cytochrome b5 reductase 3)
- ALDH2 (aldehyde dehydrogenase 2 family member)
- SFTPC (surfactant protein C)
- PRKAG2 (protein kinase AMP-activated non-catalytic subunit gamma 2)
